Organism: Homo sapiens
Source: DisGeNET, all sources
Class: Neoplastic Process

Score 0.3 or more (1):
- RET (ret proto-oncogene)

Score 0.1 to 0.3 (9):
- NTRK1 (neurotrophic receptor tyrosine kinase 1)
- KRAS (KRas proto-oncogene, GTPase)
- BRAF (B-Raf proto-oncogene, serine/threonine kinase)
- CALCA (calcitonin related polypeptide alpha)
- CEACAM5 (CEA cell adhesion molecule 5)
- EGFR (epidermal growth factor receptor)
- SST (somatostatin)
- TP53 (tumor protein p53)
- FLCN (folliculin)

Score below 0.1, mostly text-mined (320):
CEACAM3, CEACAM7, PSG2, POMC, CHGA, MT1A, S100A12, MIR375, CCKBR, HRAS, MET, SLC5A5, VEGFA, SMUG1, ASCL1, CDKN2C, KDR, MEN1, PTCH1, TG, TSHR, MIR21, CALCR, EGF, F9,
FLT4, GDF1, GLP1R, HSPA4, IL2, PIK3CA, PIK3CB, PIK3CD, PIK3CG, TAS2R38, RNH1, SDHD, SSTR2, NKX2-1, CCDC6, PPP1R13L, CD274, SHC3, MAP1LC3B, ATF4, CALCB, CASR, CCK, SCARB1, CDK5,
CDKN1B, CDKN2A, CFL1, CTNNB1, ERBB2, ESR2, FOLH1, MTOR, GFRA1, GFRA3, HSPA9, HSP90AA1, MOS, MT-CO2, MYCN, NOTCH1, NOTCH3, PCNA, PRL, PROX1, PTH, PTGS2, PTPRF, RAF1, SSTR1,
STAT3, SYP, TGM2, TTF1, UBE2I, UBE2N, VHL, PAX8, CXCR4, MAFK, PROM1, PTTG1, EEF1E1, ZNF197, YAP1, PMPCA, PDCD4, ZMYND10, ATRAID, LAMTOR1, TSE2, AGBL2, TPPP2, DOCK11, LINC01194,
MIR183, MIR224, MIR34A, MIR455, H3P12, MTCO2P12, NAT2, AKT1, ALCAM, ALK, ANXA1, APC, APRT, AR, CCND1, BCL2, BDNF, BNIP3, KLF9, CA9, CASP3, CBR1, TNFRSF8, CDK9, CDKN1A,
CDKN2B, CLU, SLC31A2, CRH, CTAG1B, CTSK, CYP1A2, DBH, DCK, DCR, SARDH, DYNC1H1, DPP4, TYMP, EPHB2, ESR1, EZH2, FCN2, FLT1, FOS, FOSB, GAST, FUT4, G6PD, GCG,
GCHFR, GDNF, GLB1, GLI2, GOT2, GRB2, GRP, GSK3B, GSTP1, GTF2H1, HABP2, HIF1A, HK2, NR4A1, FOXA1, HPGD, HES1, HSPA5, TNC, ICAM1, ID1, IL1B, IL12A, INSL3, INSM1,
JUN, JUNB, JUND, KIF5B, KIT, KRT19, LIF, LMNA, LUM, TACSTD2, MDM2, MEA1, MFAP1, MIF, MME, MNAT1, MRC1, MSH2, MSN, MT-CO1, NFKB1, NGF, NME1, NODAL, NOS2,
NOTCH2, PNP, NRAS, PAX9, PDGFRB, SLC26A4, ABCB1, PLK1, PPARG, PPP3CA, PPY, MAPK1, MAPK3, PSG5, PTGS1, RASA2, RBP3, RNASE3, RPE65, RPS6KA3, RREB1, CXCL12, SDHB, SDHC, SLC16A1,
SOAT1, SORD, SPN, SPP1, SRC, SSTR5, STK11, PRDX2, TERT, TFF1, TGFA, TGFB1, TK1, TPO, TWIST1, UVRAG, ZNF22, CND, ARID1A, TP63, BECN1, TNFRSF10B, TMEM11, CDK5R1, SQSTM1,
PDCD5, GRAP2, ABCG2, PDE4DIP, SCO2, HNRNPA3P1, SPRY1, MERTK, SEC23A, MRPL28, KHDRBS1, BLCAP, SUB1, CKAP4, SDS, RNF139, DCTN3, CHP1, PHB2, ZHX2, RPIA, TPX2, TBC1D9, NUP62, LRIG1,
MCAT, EML4, GIT1, NXT1, NTM, DERL2, DCTN4, P2RY13, KRT20, DGCR8, CHPT1, ACKR3, NDRG2, XPO5, MIB1, RXFP1, SMYD3, MAPKAP1, FSD1, MCPH1, EHMT1, DHDDS, FSD1L, MAP1LC3A, MTDH,
CDCA5, RXFP2, HNRNPA3, CTAG1A, NANOS2, MALAT1, LIAT1, MIR10A, MIR144, MIR149, MIR17, MIR182, MIR222, MIR31, ZGLP1, UPK3B, MCS+9.7, LOC110806263, H3P9, H3P10

Disease: Medullary carcinoma of thyroid
UMLS: C0238462
